acireductone dioxygenase [iron(II)-requiring] activity
Candida parapsilosis CDC317, Gene Ontology annotations

Catalysis of the reaction: 1,2-dihydroxy-5-(methylthio)pent-1-en-3-one + O2 = 4-methylthio-2-oxobutanoate + formate + H+.

Identifier: GO:0010309
Synonyms: 1,2-dihydroxy-3-keto-5-methylthiopentene dioxygenase activity; acireductone dioxygenase (Fe2+-requiring) activity
Parent terms: is a oxidoreductase activity, acting on single donors with incorporation of molecular oxygen, incorporation of two atoms of oxygen
Aspect: molecular function
Evidence codes: IEA electronic annotation

Genes annotated directly (1):
- CPAR2_209190 (acireductone dioxygenase (Ni2+-requiring)): enables, IEA
